U12-type catalytic step 2 spliceosome
Homo sapiens, Gene Ontology annotations

A spliceosomal complex that contains the U12, U5 and U6atac snRNPs bound to a splicing intermediate in which the first catalytic cleavage of the 5' splice site has occurred. The precise subunit composition differs significantly from that of the catalytic step 1, or activated, spliceosome, and includes many proteins in addition to those found in the U12, U5 and U6atac snRNPs.

Identifier: GO:0071018
Synonyms: minor catalytic step 2 spliceosome
Parent terms: is a U12-type spliceosomal complex; is a catalytic step 2 spliceosome
Aspect: cellular component
Evidence codes: IBA biological aspect of ancestor; IPI physical interaction

Genes annotated directly (38):
- ARMC7 (armadillo repeat containing 7): part of, IPI PMID:33509932
- BUD13 (BUD13 spliceosome associated protein): part of, IPI PMID:33509932
- CDC5L (cell division cycle 5 like): part of, IPI PMID:33509932
- CRIPT (CXXC repeat containing interactor of PDZ3 domain): part of, IPI PMID:33509932
- CRNKL1 (crooked neck pre-mRNA splicing factor 1): part of, IPI PMID:33509932
- CWC15 (CWC15 spliceosome associated protein): part of, IPI PMID:33509932
- CWC22 (CWC22 spliceosome associated protein): part of, IPI PMID:33509932
- CWC27 (CWC27 spliceosome associated cyclophilin): part of, IPI PMID:33509932
- DHX16 (DEAH-box helicase 16): part of, IPI PMID:33509932
- EFTUD2 (elongation factor Tu GTP binding domain containing 2): part of, IPI PMID:33509932
- GPKOW (G-patch domain and KOW motifs): part of, IPI PMID:33509932
- PHF5A (PHD finger protein 5A): part of, IPI PMID:33509932
- PLRG1 (pleiotropic regulator 1): part of, IPI PMID:33509932
- PPIL2 (peptidylprolyl isomerase like 2): part of, IPI PMID:33509932
- PRPF8 (pre-mRNA processing factor 8): part of, IPI PMID:33509932
- RBM48 (RNA binding motif protein 48): part of, IPI PMID:33509932; IBA
- RBMX2 (RNA binding motif protein X-linked 2): part of, IPI PMID:33509932
- RNF113A (ring finger protein 113A): part of, IPI PMID:33509932
- SCNM1 (sodium channel modifier 1): part of, IPI PMID:33509932
- SF3B1 (splicing factor 3b subunit 1): part of, IPI PMID:33509932
- SF3B2 (splicing factor 3b subunit 2): part of, IPI PMID:33509932
- SF3B3 (splicing factor 3b subunit 3): part of, IPI PMID:33509932
- SF3B4 (splicing factor 3b subunit 4): part of, IPI PMID:33509932
- SF3B5 (splicing factor 3b subunit 5): part of, IPI PMID:33509932
- SF3B6 (splicing factor 3b subunit 6): part of, IPI PMID:33509932
- SNIP1 (Smad nuclear interacting protein 1): part of, IPI PMID:33509932
- SNRNP200 (small nuclear ribonucleoprotein U5 subunit 200): part of, IPI PMID:33509932
- SNRNP40 (small nuclear ribonucleoprotein U5 subunit 40): part of, IPI PMID:33509932
- SNRPB (small nuclear ribonucleoprotein polypeptides B and B1): part of, IPI PMID:33509932
- SNRPD1 (small nuclear ribonucleoprotein D1 polypeptide): part of, IPI PMID:33509932
- SNRPD2 (small nuclear ribonucleoprotein D2 polypeptide): part of, IPI PMID:33509932
- SNRPD3 (small nuclear ribonucleoprotein D3 polypeptide): part of, IPI PMID:33509932
- SNRPE (small nuclear ribonucleoprotein polypeptide E): part of, IPI PMID:33509932
- SNRPF (small nuclear ribonucleoprotein polypeptide F): part of, IPI PMID:33509932
- SNRPG (small nuclear ribonucleoprotein polypeptide G): part of, IPI PMID:33509932
- SNW1 (SNW domain containing 1): part of, IPI PMID:33509932
- SRRM1 (serine and arginine repetitive matrix 1): part of, IPI PMID:33509932
- SRRM2 (serine/arginine repetitive matrix 2): part of, IPI PMID:33509932
